Organism: Homo sapiens
Source: miEAA, NPInter mature

microRNAs (3):
- hsa-miR-425-5p
- hsa-miR-1298-5p
- hsa-miR-205-5p

microRNA set: NONHSAG005191
